Gaucher's disease type I
Drosophila melanogaster, Alliance of Genome Resources disease annotations

A Gaucher's disease characterized by absence of primary central nervous system involvement that has material basis homozygous or compound heterozygous mutation in the GBA1 gene on chromosome 1q22.

Identifier: DOID:0110957
Synonyms: Gaucher's disease, type 1; Gaucher disease, noncerebral juvenile; Gaucher disease, non neuronopathic form; Gaucher disease type 1; Gaucher disease, type I; GD1
Parent terms: is a Gaucher's disease
Evidence codes: IEA electronic annotation

Associated genes (2):
- Gba1a (Glucocerebrosidase 1a): implicated via orthology, IEA based on GBA1 (Hsa), Gba1 (Mmu)
- Gba1b (Glucocerebrosidase 1b): implicated via orthology, IEA based on GBA1 (Hsa), Gba1 (Mmu)
